# negative regulation of voltage-gated calcium channel activity (GO:1901386)

Organism: Homo sapiens
Source: miEAA, GO Annotations indirect mature

microRNAs (163):
hsa-miR-526b-3p, hsa-miR-1247-5p, hsa-miR-1234-3p, hsa-miR-6848-5p, hsa-miR-425-5p, hsa-miR-148a-3p, hsa-miR-340-5p, hsa-miR-7515, hsa-miR-376a-3p, hsa-miR-30d-5p, hsa-miR-3196, hsa-miR-3127-3p, hsa-miR-34a-5p, hsa-miR-204-5p, hsa-miR-3163, hsa-miR-4755-5p, hsa-miR-302d-3p, hsa-miR-520h, hsa-miR-4649-5p, hsa-miR-186-3p, hsa-miR-5587-3p, hsa-miR-6851-3p, hsa-miR-4497, hsa-miR-33a-3p, hsa-miR-6086,
hsa-miR-6769a-3p, hsa-miR-3616-3p, hsa-miR-578, hsa-miR-183-5p, hsa-miR-181a-5p, hsa-miR-4740-5p, hsa-miR-6807-5p, hsa-miR-4488, hsa-miR-1292-3p, hsa-miR-520b-3p, hsa-miR-3179, hsa-miR-3180, hsa-miR-150-5p, hsa-miR-6832-3p, hsa-miR-6816-5p, hsa-miR-4472, hsa-miR-6727-3p, hsa-miR-302e, hsa-miR-1976, hsa-miR-5692a, hsa-miR-5006-3p, hsa-miR-3199, hsa-miR-3922-5p, hsa-miR-4758-3p, hsa-miR-6506-5p,
hsa-miR-302a-3p, hsa-miR-4271, hsa-miR-3180-3p, hsa-miR-619-5p, hsa-miR-6877-3p, hsa-miR-30a-5p, hsa-miR-875-3p, hsa-miR-211-5p, hsa-miR-302b-3p, hsa-miR-655-5p, hsa-miR-656-3p, hsa-miR-519d-3p, hsa-miR-373-3p, hsa-miR-3189-5p, hsa-miR-520c-3p, hsa-miR-221-3p, hsa-miR-4480, hsa-miR-6734-3p, hsa-miR-6845-3p, hsa-miR-6828-5p, hsa-miR-129-5p, hsa-miR-520a-3p, hsa-miR-6780b-5p, hsa-miR-519e-5p, hsa-miR-532-3p,
hsa-miR-512-3p, hsa-miR-5699-5p, hsa-miR-548as-3p, hsa-miR-6895-3p, hsa-miR-93-5p, hsa-miR-6758-3p, hsa-miR-520d-3p, hsa-miR-5089-5p, hsa-miR-17-5p, hsa-miR-372-3p, hsa-miR-298, hsa-miR-4447, hsa-miR-6778-3p, hsa-miR-5008-5p, hsa-miR-30b-5p, hsa-miR-6747-3p, hsa-miR-21-5p, hsa-miR-651-3p, hsa-miR-302c-3p, hsa-miR-4704-5p, hsa-miR-520g-3p, hsa-miR-101-3p, hsa-miR-124-3p, hsa-miR-4707-3p, hsa-miR-4722-3p,
hsa-miR-8052, hsa-miR-335-5p, hsa-miR-1178-3p, hsa-miR-623, hsa-miR-5589-5p, hsa-miR-1226-5p, hsa-miR-548z, hsa-miR-515-5p, hsa-miR-374a-5p, hsa-miR-30c-5p, hsa-miR-548d-3p, hsa-miR-20b-5p, hsa-miR-6509-3p, hsa-miR-6729-5p, hsa-miR-4258, hsa-miR-8072, hsa-miR-128-3p, hsa-miR-30e-5p, hsa-miR-7107-5p, hsa-miR-130b-3p, hsa-miR-27a-3p, hsa-miR-6783-5p, hsa-miR-3960, hsa-miR-4707-5p, hsa-miR-4697-5p,
hsa-miR-6846-5p, hsa-miR-181a-2-3p, hsa-miR-377-5p, hsa-miR-6857-3p, hsa-miR-1237-5p, hsa-miR-3185, hsa-miR-106b-5p, hsa-miR-548h-3p, hsa-miR-6763-3p, hsa-miR-145-5p, hsa-miR-548bb-3p, hsa-miR-10b-5p, hsa-miR-4725-3p, hsa-miR-5189-3p, hsa-miR-409-3p, hsa-miR-106a-5p, hsa-miR-4279, hsa-miR-6818-5p, hsa-miR-4467, hsa-miR-9-3p, hsa-miR-5093, hsa-miR-20a-5p, hsa-miR-4714-3p, hsa-miR-6819-3p, hsa-miR-629-3p,
hsa-miR-24-3p, hsa-miR-26b-5p, hsa-miR-7108-3p, hsa-miR-369-3p, hsa-miR-548ac, hsa-miR-29a-5p, hsa-miR-451b, hsa-miR-520e-3p, hsa-miR-4721, hsa-miR-6864-5p, hsa-miR-6756-3p, hsa-miR-3920, hsa-miR-4731-5p
